Organism: Caenorhabditis elegans
Source: Alliance of Genome Resources disease annotations
Evidence codes: IEA electronic annotation

Associated genes (1):
- pign-1 (GPI ethanolamine phosphate transferase 1): implicated via orthology, IEA based on PIGN (Hsa)

Disease: multiple congenital anomalies-hypotonia-seizures syndrome 1
A multiple congenital anomalies-hypotonia-seizures syndrome that is characterized by neonatal hypotonia, lack of psychomotor development, seizures, dysmorphic features, and variable congenital anomalies involving the cardiac, urinary, and gastrointestinal systems and has material basis in homozygous mutation in the PIGN gene on chromosome 18q21.
Identifier: DOID:0080138
Synonyms: glycosylphosphatidylinositol biosynthesis defect 3; GPIBD3; MCAHS1
Parent terms: is a autosomal recessive disease; is a multiple congenital anomalies-hypotonia-seizures syndrome
